outer CP in dorsomedial parietal cortex (area 7m)
Homo sapiens, Harmonizome dataset Allen Brain Atlas Prenatal Human Brain Tissue Gene Expression Profiles

Set type: tissue
Association: gene-tissue associations by differential expression of gene across tissues
Measurement: gene expression by microarray

High expression (1426):
OR8K5, KRTAP10-3, KRTAP5-6, RASSF2, LPAR2, DEFB118, LOC131055, MAP2K7, TSTD2, KRTAP5-3, SPACA1, PPIAP26, PTPN2, CDK15, AGAP2-AS1, HEATR1, LOC392352, RASL10A, PLA2G4D, JAG2, LOC728739, POM121C, NAA40, NXNL2, FDFT1,
NOC2L, EIF2B2, PFKFB4, MRPS11, TUBA3E, SNHG15, ARID3B, ANKRD39, ZNF79, ERICH1, PDCD2, MOK, C1QBP, USP26, INHBA, PPIA, PAX1, LOC342541, KREMEN1, SETMAR, RALGPS1, MVD, LAGE3, KRTAP4-5, SLC45A1,
PCSK7, RNF113B, ATP1A4, TPRX1, KRTAP3-3, CSNK1A1L, ALKBH2, BLOC1S4, EIF3IP1, KCNH2, DCTPP1, MED22, XRCC6P5, SLC44A5, PRKACB, GAS2L1, TDRKH, ZNF669, LOC643997, RRS1, HPS1, TMEM69, C2CD3, MAPK11, DIRAS1,
ERP29, FTSJ1, SNX18, ABL2, BHLHE23, MLX, ZNF663P, SPMIP8, ITPA, CIAPIN1, TBCCD1, KRTAP26-1, SFXN3, RAD51D, LOC100129321, ARFGAP2, C17orf100, C9orf57, APH1A, NUBP2, AKR1B10P1, MAD2L1BP, ARMC6, TEAD4, CNOT9,
MAPK12, BCL6, EMC8, ATF4, SREBF2, MRPS2, KLC2, LOC643630, GRAMD1A, GUCY1A2, TAF1C, SPAM1, TSNARE1, KLHDC7A, CEP104, COQ4, RHOQP3, LRRC74BNL, PRH2, KRTAP4-11, MAN1B1, SEH1L, CCDC169, PRMT1, TMEM44,
TSPAN14, CDK5R1, CCKBR, FBXO48, RNF25, VTA1, YRDC, ACTBL2, ASB18, TMEM50A, ID2, FHL1, ENDOG, ZNF689, TOLLIP, TSSK6, NKAIN1, ICA1L, C7orf25, KCNK7, PRRC2A, RRP9, CYP21A2, DFFB, C11orf71,
SH3BP2, BACC1, B3GALT1, AIMP2, TUBAL3, MYC, SAC3D1, ZNF593, TBC1D25, CSN1S1, OR4D10, CEL, ZBTB34, MLST8, UBL4A, MTHFD1L, BORCS8-MEF2B, KIAA0513, KHK, MTNR1A, QTRT1, FBXO6, HARBI1, EIF4A1P4, NAPRT,
CYB5B, KIF3C, KTI12, BAIAP2-DT, CACNA2D1, PIWIL3, PRG3, SSBP3, SIX5, FLAD1, PWP2, LOC148709, MAN1C1, MED25, MYADML, XRN2, NCK2, ZFPL1, LOC729603, LOC729887, TNR, AACS, LOC100418883, ELOF1, TRUB2,
FAM174C, EMD, MRPS7, EIF6, EXOSC5, OR7G3, SLC9B2, HAGLR, PIK3C2B, LIMCH1, SCO1, CNOT10, HSD17B7, C18orf15, CHST11, TDRD7, NUB1, MBD1, ADD2, CTU1, SSBP2, POLR3E, KRTAP27-1, ACTN2, MRPS27,
VARS1, PSMD8, NTF3, NCBP2AS2, B4GALT7, TRPC5, VWA7, LRRC8E, BLK, HSPG2, GGA1, FAM131B, ARFRP1, ZNF554, EIF4EBP1, CSNK1A1, IGFL3, DMAC1, SKI, TTC36, THEMIS2, DGUOK, HIPK4, GTF3C1, TAS2R14,
ANKZF1, POLR3D, BCS1L, OR5T2, ZNF408, OTUB1, ITPR1, HDAC3, MRPL54, PRSS50, LRRC27, LOC339352, TRAPPC3, ZNF34, FLJ38379, CCDC28B, MPP3, ARPC5, LRRC61, SYNGAP1, ASAH1, ZNF142, SPRED2, ATG4B, NHSL1,
AP5B1, ZPR1, RAET1K, FBN3, ZNF419, CFAP100, PTPN7, POM121L8P, INHBE, EIF4A1, POLR3K, SEC14L1, BRME1, MYOD1, GNAO1, BCL9, LOC642661, RAB4B, ST3GAL2, FLJ40712, COQ3, KRTAP3-1, MAB21L3, GPR142, ZNF428,
POU6F1, ZNF775, BAX, KDM2B, LOC100287015, SCRT2, G6PD, AKR1A1, AAR2, ANKH, PRR3, GPR85, OR7A17, CSRP2, ACTG1P4, CDKL5, KLHL17, ATAD3B, GMPPA, ABCF2, HSD17B7P2, NSDHL, LOC729313, ANAPC2, INO80E,
ZDHHC3, NEU1, SPSB3, VTN, GPRC5C, ALG12, SIRAL1, IVL, TRIM27, NDST2, GAS2L1P2, FEZ1, ZNF174, SRCAP, CAPZA2, FRMD5, PRMT2, PTPA, LINC00307, VPS28, RPL7L1, ZNF418, JMJD1C, CLIP4, EMID1,
SC5D, KIAA0753, ZNF383, ACTN3, KCNK2, NANOS2, LOC100132644, HIVEP2, TRAP1, POLL, MDH2, TKT, SCYL1, PDXDC1, EIF3I, PTP4A1, COMMD7, CROCC, OVCA2, EXOSC1, TMEM177, IGLON5, REXO4, SUPT5H, NOB1,
DPP9, SEC22C, SNUPN, KLHL32, METAP1, HMHB1, FASTKD4, PGD, IMP3, DDX49, PICSAR, SRF, GALNT10, ARHGDIA, SIT1, ALKBH4, MTX1, FAM32A, TLE3, CAPNS2, SLIRP-OT1, SBF2, PAK5, PRKCZ, PRR23B,
RAB29, ZNF668, RAPGEF1, IDH3B, MSH4, SNX29P2, DENND6B, LINC01003, KLF10, COPE, ASB10, GTPBP3, INTS15, STRADA, GALR3, CD83, GBGT1, ACAD8, GFRAL, CACNG7, GPR161, APRT, RBSN, PDAP1, TOMM40,
PLA2G2C, SPRR2E, LOC100133920, PRDX3, LRRC15, POLD2, OTOA, NT5M, ZFTRAF1, RHNO1, ZNF814, SHF, PTOV1, MORC2-AS1, RABGGTA, MMS19, DCHS1, ARHGAP23, CCDC149, ZNRD2, CXCR3, DOK5, MRPS23, UBE2L6, NAGK,
SPEM2, ZFP91, RAF1, FAM219B, STH, MAP1S, LOC644794, DUS3L, CXCL6, UFD1, BBC3, DCTN5, SCNN1B, KIRREL3-AS3, MAFG-AS1, ERCC3, TACR1, DHX37, RALGDS, MARK2, CHN2, CSNK1A1P1, MC5R, MIEF2, B4GALT3,
MAFK, SMYD5, ZNF81, PRRX2, GPR12, CYB5D1, MED21, SMDT1, NFIX, HTRA2, CD27-AS1, UTP14A, PRRT2, EPM2A, SLC25A11, NAGPA, FOXN1, IMPDH2, PDE12, ANO7, APBA1, ZNF750, FHIP1B, SATB2, MON1A,
NDUFAF3, SNX32, OR10V1, NKX2-6, AARS1, LSM10, PAOX, EML1, GAL3ST3, CIB3, SBK2, FSCN3, EIF2B4, NOP16, SCRT1, TIGD5, LOC126170, GET3, RNF182, ACTL6B, ZFR2, CYTH2, LZTR1, PLK3, GJB1,
ATP1A1, MRTO4, PLA2G6, ERI2, CCT3, SPATC1L, TNRC18, CLDN16, NELFB, HDAC11, CCNL2, EDC3, KPTN, ARL10, TBL3, ZNF16, BLVRA, SNAPC5, LOC402644, PFDN6, GATB, POLR1C, TTC31, API5, VPS26B,
KMT5A, SEPTIN5, KRTAP6-2, ACOX3, ELL2, MIEN1, ATG13, IPO13, STUB1, NTHL1, SLC33A2, ADPRM, PMVK, RMC1, CUEDC2, KRTAP19-7, LUC7L, CREB3, CLVS1, ZFYVE19, ZBTB48, ASTN1, MAP6D1, INSIG1, ZNF154,
LOC643923, SLC35F6, RNPS1, ZDHHC13, KYAT1, PPP3CA-DT, AHCY, METTL9, ECHDC3, VIPAS39, LMBR1L, LOC283588, PI3, GPS1, MAGEC2, VPS26C, PAK4, JMJD7, ANO10, FBXL6, ZFP64, ULBP2, LRIG2, LSS, PGLS,
MACO1, LINC02907, SLMAP, CDC123, CCDC120, PALM, DPH2, ZFAND2B, RNF5P1, NPM3, PIP4P1, ABCC2, YDJC, MGLL, OTOR, IGSF8, SPNS1, AGAP3, FSAF1, TNPO3, TMEM150C, GMPPB, VPS72, FKBP1A, TOR1A,
TRIP13, ZNF277, ARPC3P3, PPIAP31, LOC391334, MASP1, RDH16, TBP, ZNF335, MYO5B, SNAI2, UBQLN4, SEC13, BMS1P2, VPS16, CSNK1D, LINC01530, LRFN4, TSC22D1, TSEN2, LDLRAD4, RUVBL2, BRPF1, SCAND1, ZNF747,
MAGEA1, KRT33A, TMEM108, CCDC71, ETV5, LPL, GTF2E2, INTS5, FOXE1, ACTB, TUFM, DTX2P1-UPK3BP1-PMS2P11, AAMP, C22orf31, SLC34A1, POU3F3, OR52A1, EIF4H, SLC19A2, SLX9P1, SUGP2, LINC00663, RMND5B, KCNK15, TUBGCP2,
OPN5, ZNF32, WNK2, METTL13, FUNDC2, KANSL2, S100P, PVT1, HDHD3, IL22RA2, CDC34, MRPL14, SRGAP2, ALG9, UBAC1, MCOLN1, POLR2G, DHPS, SPRR2D, SLC22A13, PGLYRP1, INTS11, SBNO2, C12orf43, KLHL22,
MAPK8, MIF4GD, HPS6, VLDLR, BAD, TMEM198, SACK1H, CNR2, AFF3, TMEM222, RNF32-DT, LOC100131482, EXD3, ADAMTSL3, LCE3A, PRCC, EPS8, GABRP, SLC75A1, SORBS3, EFL1, SPRR2C, AP1B1, TMEM185A, PDP2,
UCK2, MICU1, MAGI2, RTL4, EIF4A1P6, XKR8, GLRA2, WDR20, SERBP1, FASTKD5, HOXC6, AP1M1, MLXIP, AP4B1, SLC35G5, SAT2, ATP5F1A, CTBP2P5, PCIF1, PPP1R14B, WDR45, RPP21, MOGS, FEM1A, LINC00938,
CYRIA, ACKR4, GRHL1, CHFR, RALY, NKX6-3, EIF4BP3, MYO5BP2, UCN, POMK, AP4M1, OPN4, SSX2B, OR2B11, INTS12, SCO2, KCNG4, YIPF3, EEF1A1P32, KDM6B, TAGLN3, KPLCE, GNAI1, PSMA5, TALDO1,
EPN1, ITIH4, MAN2C1, WDR46, NHP2, SPAG11B, RAB40AL, KRTAP13-4, MALSU1, FARP2, BCL11A, KRTAP10-11, PTX4, LRWD1, DCTN2, CDIPT, IMMP2L, SLC35G4, SUMO4, PARD6G-AS1, GTF2IRD1, MSMO1, USP19, DISP1, INTS9,
MRPL44, SRGAP2C, ATIC, ST3GAL3, FNIP1, TMEM278, MRGPRG-AS1, ARL4D, MYBPH, DTD2, DOLPP1, SLC23A3, FAM117B, SDHAF2, CLPS, TIMM22, PRPSAP1, LRFN1, PMS2P4, TLR9, PTDSS1, EIF3LP3, DISP2, KRTAP11-1, OR2Y1,
EEF2, ANHX, MRPL12, DUOXA1, ATP5MC1, STAG3L2, AGPAT4-IT1, TOP6BL, ADISSP, PDZD7, MED7, PAQR7, UBE2Q1, CLCN1, BRD9, MPV17L2, VMA12, EIF4A2, LOXL3, SLC25A19, KRT39, YARS1, ZNF346, LOC100129831, TMEM60,
LOC645181, CHKB, PCDHB7, RORB, ZNF829, TWF2, ERCC2, SSU72, LOC100130331, DYRK2, SPRED3, ZFP82, ASCC2, FLRT2, SSU72P1, TRMT1, KRTAP2-3, C9orf40, GH2, SLC39A3, PIH1D1, F2, NAA80, OR7G2, LEFTY2,
GPR63, ACTR1A, SUPT16H, ATP5PDP3, FAM124A, MBOAT7, NOP2, ESD, PPRC1, NDRG1, MYL2, NUTM2E, PAK2, ZSCAN2, MMP23A, MAPRE3, MPC1, ZNF562, SIAH2, SETD4, ZNF461, ARSA, KAT8, SEPHS2, LOC100130856,
NFIL3, DDA1, LILRA4, MCAT, LOC200726, EDC4, CCNQP1, KRTAP10-6, VPS11, DRC4, ANKRD27, SLC36A2, HECTD4, LOC400099, GOLGA6L2, UBE2O, PEX39, POLR1A, LOC100132319, ANKRD37, VLDLR-AS1, SPEM1, SEBOX, FUT2, FDXACB1,
GH1, LOC344967, RNF113A, VPS37A, SH3GL2, LRRC14, FBXL18, LOC100129616, NARF, BYSL, BPHL, EPB41L4A-AS2, POM121L1P, SDHB, MRPL24, FAM50B, TMEM101, RC3H2, TOMM20, LIPT1, SLC10A3, FABP7, PEX5, CRYGS, STX17,
FARSA, MDP1, ASB6, KCTD7, COMMD5, MVK, MCUR1, PILRA, SMPDL3A, AMDHD2, STK16, RETREG3, ATF2, NICN1, PSMB3, LOC728327, CARS1, DNAJB5, LGALS8, EIF1AD, PRUNE1, RABEPK, HEXD, ALX4, NEU3,
LOC100289350, COL11A2, POLR2J2, MARK3, POU3F1, ECSIT, DNAJC14, TRAF4, MYG1, FDPS, PTK2B, MAPK8IP2, RRN3P3, PLAGL1, DLST, C11ORF48, PNO1, LINC00115, ANKRD13D, PDE4D, ALAS1, NUP93, BID, PRDM12, NUDT14,
LOC643438, PKD2L1, PPEF1, ACTR3BP2, TUBB4A, FSTL3, MYO19, NOLC1, SRR, BUD31, JMJD1C-AS1, TSPAN18, RNASEH1, POP7, CARMIL2, REM2, HNRNPAB, RAB33A, DDX19B, SLC35H1, LINC02210, POTEKP, OGG1, LINC01144, PPP6R2,
UBQLN1, GIPC3, ANKRD13B, CYTIP, CCDC157, ESRP2, GNB2, NLE1, PTCD2, C11orf68, ZNHIT2, MRPL10, ABCA10, FLJ34521, ST6GALNAC4, ZDHHC19, CEP250, ATP6V1B2, SUFU, F8A1, PMS2P3, DALRD3, TRIM60, CCR2, PATE3,
GIP, ACVR1B, COPS7B, CORO1B, FASTKD1, COQ6, MAPK14, SLC35B2, USP9Y, CNPPD1, FHL5, CELSR3, GNRH2, LOC780529, POLE4, ARMCX1, KLF7, PPM1G, ANAPC5, MAGEA5P, XPO6, KRTAP4-12, DUSP4, C8orf82, JCHAIN,
LOC284242, OR4K2, MRM3, SYS1, NR2C2AP, PPP1R3F, UBR4, ESS2, ATAD3C, AKR1C6P, STMN2, ZNF497, SGCG, PRR13P3, BACH2, SLC25A22, C9orf78, UXS1, OR4A47, PSMC1P9, ADPRS, DEPDC5, TRIM72, TMEM11, OSBPL5,
CLEC10A, CCDC107, OTUD5, KRTAP5-AS1, AOC4P, STARD3, TAX1BP3, CSNK2B, HAUS7, NDST1, MRPL45, SEMA7A, NOX1, CLTA, POLB, MRPS12, WDR74, STMN1, RBFA, NOL7, DPY19L3, EIF2B1, POTEM, LHX3, ADCY3,
CPTP, GPSM1, SLC35B1, PTPN5, MYLIP, CRYZL1, SIM1, CTCF, GSS, ST8SIA2, NCOA6, PIAS4, CXXC1, KRTAP4-4, LINC01599, TNF, ST3GAL1, STX5, KLHL29, CDX1, MPG, MIR4453HG, MSGN1, FMC1, PRKAR1B,
OVOL3, SLC20A1, LOC346329, NHSL3, NEURL4, HDHD5, NLRP2, CORO7, SLC35C1, TRA2A, TMEM203, RNF144A, OR8G2P, PIN4P1, SEC22B, MRGPRF, SGCA, INAFM1, TBX10, SLC35D4, NCKAP1, AREG, EBP, FBXO46, ABTB1,
UTP6, VPREB3, PGBDF, BRMS1, SLC16A13, WDR18, TEX264, TBC1D14, MRRF, MEF2C, LOC100133299, ERAL1, DLK2, TRIB1, INS, RABL6, SUN2, KRT76, OXA1L, FAM25A, CTTN, LOC100287728, MMP11, LOC401357, TSHB,
CCDC86, DBP, MARCKSL1, LOC90834, EIF3D, SNAPC3, SAMD8, TAFA1, CLPP, C1orf50, KLHL18, GMIP, GPATCH1, INKA1, QARS, SLC24A5, PSMC3, ATXN1, LEO1, PPP5C, GDNF, PRR16, TRAPPC11, FAM25C, HINT2,
MGAT1, CAPRIN1, PKD1, PPIAL4A, FAM193B, YY2, RRN3P1, ZNF500, CACTIN, UBE2QL1, SEC31A, SLC2A6, INTS4, ABI3, PPP2R1A, CEBPE, PGAP3, FLJ45248, EIF2B5, IGFBP2, RNF185, KLK12, KRT17, SURF1, EHMT2,
TRIM16L, THAP4, HES7, VN1R64P, CIAO3, TCP1, IL6, FOXI1, PAM16, YIF1B, XTBD1, MRPL41, ZNF486, RSAD1, PLPPR4, CAMSAP3, MAP2K6, MRPL16, RTN4RL1, RTN1, PCDHB11, TTC9C, LETM1, DRD3, USP21,
GDF1, DCTN3, PCDHB13, OR2L8, ATP5F1C, DACT1, NDUFS7, FAM131A, ANAPC7, SCGB2B2, ATP5F1B, STXBP1, NTRK3, RHOT2, RPUSD1, LINC01102, PPAN-P2RY11, UQCC4, RHOB, KLK9, CCDC166, PLAU, SHISA9, PLP2, NEIL1,
CAMKV, EAF1, KARS1, NT5C2, RBM4, LOC100129852, SPATA3, OR2D3, LARP6, RCAN1, NYAP1, OR2A4, OR11H1, PHC1, CITED2, ZNF565, SLBP, CXCR1, AIRE, DUSP18, EARS2, L1CAM, NSUN5P1, ROGDI, STAU1,
TIMM29, NSFL1C, EOLA1, TRAFD1, ZNF250, NDUFB11, AHSA1, RBP5, EDA, TRIQK, CDK19, EFTUD2, GATA5, ELMOD1, DOT1L, SMARCB1, SCAI, AQP10, LOC100289143, RTEL1, RXRB, OXLD1, NUP42, APLP1, PART1,
PRR5-ARHGAP8, ACTR3B, SENP3, MIIP, ZNF512, TINF2, UBA3, EHMT1, WT1-AS, CRMP1, AGAP11, CACNB3, OR6V1, ILKAP, LYPD6B, CCDC78, ANKLE2, THAP3, RBM46, DOHH, LRRC7, TADA2B, RDH13, ASNS, DNAJC18,
OR1J4, A1BG, BZW2, NELL2, FOXD4, GGA3, RAVER1, WFDC13, SDHAF1, OXSM, DDI2, SLC17A9, LEMD2, KBTBD4, PSMC1P4, GJB3, EBNA1BP2, SOWAHC, MRM1, MYO15B, RPL15, MTFR1L, GRIPAP1, KCTD10, RAD9A,
POLR1D, PWP1, NKAIN2, LOC729652, IER5L, PP14571, PTGR2, MRPL43, STK11, HAAO, TBC1D17, ANKS3, DMP1, IL25, FLYWCH1, ATF1, SPAST, PRXL2A, SLC38A7, KHDC1L, NHERF2, BOLA1, SLC34A3, DEGS1, POLR1E,
HEBP2

Low expression (194):
MPDZ, UNC119B, C1QA, KDSR, HNRNPA1P33, FCGR3A, SORD, FOXO1, P2RY12, NCAPG, IL17RA, MAP3K5, QKI, NUDT7, TXNRD3, EEPD1, SPP1, LURAP1L, PAM, CRISPLD1, CX3CR1, PLEK, RGS10, TGIF1, FYB1,
DHRS9, DNAAF11, RASSF4, PPP1R3D, RDX, SNX2, PYGL, SYTL2, TCF7L2, PARP4, FCGR1A, ICAM3, CEBPA, SOX3, SAMD4A, GYG1, ATG10, MYBL1, VANGL1, SPMIP2, DCAF12L2, PRKG1, TGFBR2, CD53, RAB7B,
LY96, S100A8, CAMK2D, NTNG1, HMCN1, LRP4, CALD1, MNS1, SHE, TMEM132E, BHLHE41, AIF1, SLC16A3, PSMB8, FCGR1BP, CYP39A1, FZD8, CPD, RBBP8, ABCC9, TAP1, CDK6, TMEM255A, HCLS1, CYBB,
SH3D19, ADD3, NUPR1, PDE11A, GAB1, TMTC2, MDFIC, TRPV2, FAM120A, ANXA5, C5orf34, DRC8, VAT1L, STK17B, RAB31, NFE2L2, ADAMTS5, CHODL, LIPA, IQGAP2, PCDH20, RNF144B, MAGEL2, NEK7, ST6GALNAC1,
SEPHS1, LAPTM5, HRK, TBC1D2, ADRB2, NLRP3, TYROBP, PLOD2, HLA-DPB1, TLR7, RHCE, DNAJB13, SLC15A3, MTUS1, LAMC1, RCN1, BCHE, ELFN1, TAGAP, RAD54L, ADARB2, ACAP2, ITPR2, SPECC1, LACTB2,
MORC4, CENPN, CSF1R, KIF4A, SIRPA, LPAR4, SLC2A4RG, LCP1, FREM2, TNS3, PALLD, KCTD8, MTARC2, ARHGAP29, PDE8B, DOCK11, AHSP, LAYN, TNFSF10, PLA2G7, SLC1A3, CNTLN, PPP1R3C, C3, NOTCH1,
PRRC2C, FAM124B, SLC6A12, DYNLRB2, VASP, CCDC25, RIPOR2, SEMA5B, SYCE1L, OLR1, MGST1, SMIM3, DDAH1, PYCARD, CAPS2, LYN, ZIC3, VSIG4, GPR34, TSPAN33, PARP9, PAQR8, DNAI4, DLGAP5, PDK4,
TRIL, GPR180, SP110, SPATA6L, DNMT3A, CREBL2, WWTR1, RNF217, AJAP1, TP53I13, FAM107A, B3GNT9, IFIT1, TMEM123, S100A13, IL13RA1, SFXN5, TLCD1, EIF2AK2
